Organism: Homo sapiens
Source: Enrichr library Rummagene signatures
Set type: gene sets mined from supplementary tables of open-access papers
Resource: https://rummagene.com/

Labelled up (47):
SLC19A1 AUP1 H3-5 ADARB1 CDH8 FHL3 MPHOSPH10 CEP63 TRIO ARHGEF6 LAMP3 ARHGAP1 CDH4 SOS1 TACC2 MBNL2 SSBP2 H3-3A RARRES1 RPH3AL TBC1D16 AMIGO2 AP2B1 KIF18B LZTR1
DTNA BACE2 RPL8 PDZD2 PSIP1 H2BC5 ZNF638 PFDN6 AP4E1 PGRMC1 QTRT1 FH MCM4 TGOLN2 PIGF NKIRAS2 CENPN SPRED2 AP2A2 TTC33 TRIM23 PLK3

Gene set: PMC8438179-DataSheet2.xlsx-JQ1 Up NeuroCoV Vs IIH TcMeta-Unnamed 1
Study: PMC8438179
